oligospermia
Homo sapiens, GenCC gene-disease validity submissions

Identifier: MONDO:0001913

Genes (2):
- RPL10L (ribosomal protein L10 like): moderate (autosomal dominant, PanelApp Australia) PMID:32111475
- TDRD6 (tudor domain containing 6): limited (autosomal recessive, Ambry Genetics)
